# GOCC_CHROMOSOMAL_REGION

Organism: Mus musculus
Source: MSigDB 2026.2.Mm, GO cellular component

chromosomal region

Members (380):
Gar1, Dmc1, H2bw2, Ndc80, Kat8, Mre11a, Hnrnpu, H2ac8, Ccnb1, H2ac15, Chmp7, Majin, Alyreffm1, Kdm4d, Xrcc4, Sgo2a, Stn1, H2al2a, Zscan4c, H2al1k, Kif18a, Nup107, Brd7, Chmp4b, Spout1,
Prpf4b, Mtbp, Kdm1a, Sycp2, Aurkb, Ppp1r12a, Chmp1a, Cenpo, Rad21, Terf2, Chmp6, Pot1b, Smc5, Rpa2, Mtcl1, Mis12, Smc4, Sun2, Xrcc1, H2bc21, Nup37, Ppp1ca, Cenps, Dctn2, Smarcd1,
Gatad2b, Spc25, Smchd1, Cenpb, Nsmce4a, Ppp2r5a, Smarce1, Esco2, G2e3, Rangap1, Cdca8, Ppp1cb, Thoc2, Nup160, Kif2c, Hdac2, Ppp2ca, H2ax, Smarcc1, Recql4, Hsf1, Actb, Ttk, Plk5, Sirt6,
H2ac22, Nup43, Cbx3, H2ac24, Phf10, Sec13, Mis18bp1, Nuf2, Ncapd2, Chrac1, Ncapd3, Ppp2cb, Rbbp4, Rcc2, Rassf2, Arid2, Gpatch11, Thoc3, Spag5, Mta2, Daxx, Kmt5b, Ctcf, Ss18l1, Actl6b,
Ska1, Smarcd2, Ngdn, Chmp3, Dctn4, Dot1l, Chmp5, Pot1a, Zfp330, Dsn1, Dscc1, Pif1, Dclre1b, Terb1, Rad51d, Kat2b, Rad51, Nde1, Hmbox1, Sycp1, Rad50, Rec8, Ppp2r1a, Orc2, Orc1,
Cenpa, Setx, Tfip11, Ckap5, Meaf6, Zfp207, Thoc5, Sgo1, Birc5, Cenpt, Chmp2a, H2ac4, Mki67, Snai1, Bub1b, Zbtb48, Eme2, H3f3c, H2al1b, Dapk3, Zfp827, Ercc6l, Macroh2a1, Plk1, Ezh2,
Tpr, Gtf2b, Atf7, Zscan4e, Smarca4, Dnmt1, Fmr1, Smarcc2, Atrx, Cebpb, Cenpn, Sin3a, Spc24, Ppp2r5c, Cenpx, Nlrp2, Cdk2, Tnks2, Stag2, Nbn, Dync1li2, Cenpk, Ezh1, Zscan4f, Smc1b,
Firrm, Chek1, Cenph, Ten1, Cenpu, Aurka, Bod1, Nabp1, Spo11, Thoc6, Dynlt3, Zfp512, Smc3, Orc4, Spdya, Kdm4c, Pole3, Mad1l1, Mad2l1, Dna2, Mus81, Sycp2l, Cbx5, Tinf2, Polr2b,
Smarca5, Ppp1r10, H2al1e, Sgo2b, Arhgap33os, Sugt1, Tnks, Chek2, Kash5, Nabp2, H2ac13, Sirt1, Fbxo47, Dnmt3a, Nsmce2, Nek2, Hjurp, Rif1, Ndel1, H2al1j, Ikzf1, Smg6, Men1, Rad17, Mis18a,
Fbxo28, Hells, Baz1a, Actl6a, Alyref2, Pkhd1, Xrcc5, Pinx1, Ppp1cc, Eid3, Thoc2l, Skp1, Cenpw, Kdm4a, Pbrm1, Ska3, Lrwd1, Terf1, Slx4, Ctc1, H4c1, Zw10, H2al1a, H2al1o, Incenp,
Oip5, Kmt5c, H2al1n, Aurkc, Suv39h2, Dynll1, Cenpi, Lrif1, Cdc20, Wdr82, Zscan4d, Dnmt3b, Phf2, Dync1li1, Cbx1, Zfp618, Cenpc1, Spdl1, Nup133, Zbtb10, Nsmce3, Rtel1, Knl1, Suv39h1, Smc1a,
Crebbp, Tep1, Wapl, Upf1, Sun1, Cenpp, Ercc1, Uhrf2, Pold1, Anapc16, Zwint, Uvrag, Clasp2, Nsl1, Kdm4b, Zfp512b, Cenpl, Baz1b, Bub3, Tox4, Ercc6l2, Pafah1b1, Hat1, Tex14, Alyreffm3,
Cdk11b, Dctn1, Ska2, Kntc1, Champ1, Thoc7, Terf2ip, Psen2, Zfp524, Ahctf1, H2ac11, Nsmce1, Dync1i1, Thoc1, Trappc12, Fen1, Acd, Cfdp1, Xpo1, Rad51ap1, H2ac7, Chd4, Top2a, Plk2, Rbbp7,
Chmp1b, Itgb3bp, Wrap53, Chmp2b, Hnrnpa2b1, Seh1l, BC005624, H2ac6, Telo2, Cenpf, Zscan4b, Nup85, Cenpv, Clasp1, Trp53bp1, Cdt1, Luzp1, Knstrn, Zwilch, Pml, Atm, Ncapg, Cenpe, H2ac23, Ercc4,
Wrnip1, Blm, Chmp4c, Pmf1, Apc, Rnf8, Terb2, Wdhd1, Fbxw11, Plk3, Cenpq, Cenpm, Kat7, Wrn, Smarcb1, Bub1, Dhx36, Sycp3, Stag3, Kat5, Brca2, Zfp276, Alyref, Flywch1, Tert,
Smc6, Psen1, H2al1m, Meikin, Nup98

Exact source: GO:0098687
